Pax2
Mus musculus, miEAA, miRTarBase mature

microRNAs (8):
- mmu-miR-1962
- mmu-miR-335-3p
- mmu-miR-879-5p
- mmu-miR-129-5p
- mmu-miR-760-3p
- mmu-miR-344g-3p
- mmu-miR-485-5p
- mmu-miR-3470a
